Relations of Homo sapiens CLIC5 in MSigDB transcription factor motif sets, through Pathway Commons

CLIC5 has its expression controlled by ITGAL; MAZ; MEF2A; MEIS1; NF1; SP1; VDR.